# propanoyl-CoA C-acyltransferase activity

Organism: Caenorhabditis elegans
Source: Gene Ontology annotations
Aspect: molecular function
Evidence codes: IDA direct assay; IEA electronic annotation

Catalysis of the reaction: choloyl-CoA + propanoyl-CoA = 3alpha,7alpha,12alpha-trihydroxy-24-oxo-5beta-cholestan-26-oyl-CoA + CoA.

Genes annotated directly (1):
- daf-22 (Non-specific lipid-transfer protein-like 2): enables, IDA PMID:9151950; IEA

Identifier: GO:0033814
Parent terms: is a acyltransferase activity, transferring groups other than amino-acyl groups
